TG(22:1(13Z)/22:0/20:2n6)
Homo sapiens, Harmonizome dataset HMDB Metabolites of Enzymes

Link: http://www.hmdb.ca/metabolites/HMDB51497
Set type: metabolite
Association: protein-metabolite associations by manual literature curation
Measurement: association by literature curation

Genes (34):
- APOA1 (apolipoprotein A1)
- APOA4 (apolipoprotein A4)
- APOA5 (apolipoprotein A5)
- APOB (apolipoprotein B)
- APOC3 (apolipoprotein C3)
- APOE (apolipoprotein E)
- CD36 (CD36 molecule (CD36 blood group))
- CEL (carboxyl ester lipase)
- CES1 (carboxylesterase 1)
- CETP (cholesteryl ester transfer protein)
- CPT1A (carnitine palmitoyltransferase 1A)
- CPT1B (carnitine palmitoyltransferase 1B)
- CPT2 (carnitine palmitoyltransferase 2)
- DGAT1 (diacylglycerol O-acyltransferase 1)
- DGAT2 (diacylglycerol O-acyltransferase 2)
- LIPA (lipase A, lysosomal acid type)
- LIPC (lipase C, hepatic type)
- LIPE (lipase E, hormone sensitive type)
- LIPF (lipase F, gastric type)
- LIPG (lipase G, endothelial type)
- LPL (lipoprotein lipase)
- MGLL (monoglyceride lipase)
- MOGAT1 (monoacylglycerol O-acyltransferase 1)
- MOGAT2 (monoacylglycerol O-acyltransferase 2)
- MOGAT3 (monoacylglycerol O-acyltransferase 3)
- MTTP (microsomal triglyceride transfer protein)
- P4HB (prolyl 4-hydroxylase subunit beta)
- PLB1 (phospholipase B1)
- PNLIP (pancreatic lipase)
- PNLIPRP1 (pancreatic lipase related protein 1)
- PNLIPRP2 (pancreatic lipase related protein 2 (gene/pseudogene))
- PNPLA3 (patatin like domain 3, 1-acylglycerol-3-phosphate O-acyltransferase)
- PNPLA4 (patatin like domain 4, phospholipase and triacylglycerol lipase)
- SLC27A1 (solute carrier family 27 member 1)
